Organism: Homo sapiens
Source: Gene Ontology annotations
Aspect: biological process
Evidence codes: IEA electronic annotation; IMP mutant phenotype; ISS sequence or structural similarity

Genes annotated directly (2):
- FABP2 (fatty acid binding protein 2): involved in, IMP PMID:7883976
- UGCG (UDP-glucose ceramide glucosyltransferase): involved in, ISS; IEA

Further genes annotated to more specific terms (10):
CEL, CD36, NPC1L1, LIMA1, SOAT2, LDLR, ABCG8, ABCG5, NPC1, AKR1C1

GO term: intestinal lipid absorption
A process in which lipids are taken up from the contents of the intestine.
Identifier: GO:0098856
Parent terms: is a intestinal absorption
Child terms with annotated genes: intestinal cholesterol absorption (10)
